PD092883
Homo sapiens, Probes & Drugs

Targets (4):
- HTR1A (5-hydroxytryptamine receptor 1A): cellular pActivity 6.95
- HTR2A (5-hydroxytryptamine receptor 2A): biochemical pActivity 6.25
- HTR7 (5-hydroxytryptamine receptor 7): biochemical pActivity 5.93; cellular pActivity 9.05
- DRD2 (dopamine receptor D2): biochemical pActivity 7.5
